Organism: Mus musculus
Source: TFLink, small- and large-scale evidence

Targets (2477):
2010109A12Rik, 2010315B03Rik, 2310009B15Rik, 2310022A10Rik, 2700049A03Rik, 2810021J22Rik, 4930507D05Rik, 4931422A03Rik, 4933424G06Rik, 6430550D23Rik, 9030624G23Rik, 9130213A22Rik, 9430015G10Rik, A130057D12Rik, A730061H03Rik, AA474408, Aak1, Aamp, Aar2, Abcb4, Abcb8, Abcc5, Abce1, Abcg2, Abi2,
Abitram, Abl1, Abl2, Abr, Abraxas2, Acaa1a, Acaa2, Acaca, Acad10, Acad11, Acad12, Aco1, Acox3, Acsf2, Actb, Actn3, Actr10, Actr2, Actr3b, Acvr1, Acvr1b, Adam19, Adam23, Adam9, Adamts14,
Adamts20, Adamts7, Adck1, Adcy9, Adgre5, Adgrl1, Adgrl3, Adh5, Adi1, Adk, Adnp, Adprs, Adrm1, Adsl, Aen, Afap1l2, Afdn, Aff1, Aff2, Afg2a, Agap3, Agbl3, Agbl5, Agfg1, Ago1,
Agpat5, Agps, Ahsa2, Aida, Aif1l, Aifm1, Akap17b, Akap7, Akirin2, Akr1a1, Akt1, Akt2, Alcam, Aldh3a2, Aldh6a1, Alg2, Alkbh3, Alkbh7, Amigo2, Ammecr1l, Anapc1, Anapc10, Anapc13, Anapc16, Ankrd17,
Ankrd29, Ankrd42, Ankrd44, Anp32a, Ap1ar, Ap1m1, Ap1s1, Ap2b1, Ap3m1, Ap4b1, Apbb1, Apbb2, Apc, Api5, Apoh, Arel1, Arf4, Arfgap2, Arfip2, Arhgap1, Arhgap10, Arhgap11a, Arhgap21, Arhgap26, Arhgap35,
Arhgap39, Arhgap44, Arhgdig, Arhgef11, Arhgef26, Arid1b, Arid4a, Arl1, Arl2bp, Arl3, Arl4a, Arl6ip4, Arl6ip6, Arl8a, Armc7, Armcx2, Armh3, Arnt2, Arrdc3, Asb1, Asb6, Asb7, Asns, Asnsd1, Asxl1,
Atad3a, Atf7, Atg101, Atg4a, Atg4c, Atp11c, Atp13a2, Atp1b3, Atp2a2, Atp2b1, Atp2c1, Atp5f1b, Atp5f1c, Atp5mc3, Atp5pf, Atp6v0a1, Atp6v0b, Atp6v1a, Atp6v1g2, Atp6v1h, Atpaf1, Atrn, Atrx, Atxn2l, Atxn7l3,
Auh, Auts2, Avl9, Axin1, Axin2, Axl, AY074887, Azin1, B230217C12Rik, B430218F22Rik, B9d1, Bad, Baiap2, Banf1, Banp, Bap1, Bbip1, BC049762, Bcar3, Bckdk, Bcl2, Bcl2l12, Bcl7c, Bcl9, Bcs1l,
Bfar, Bfsp1, Bhlhb9, Bhlhe41, Birc2, Birc6, Bivm, Blm, Bloc1s1, Bltp1, Bltp3a, Bmp1, Bmp8a, Bmpr1a, Bnip1, Bola3, Bop1, Bora, Brap, Brca1, Brcc3, Brd2, Brd3, Brd4, Brd7,
Brip1, Brme1, Brms1, Brms1l, Brox, Btbd19, Btbd2, Btbd3, Btbd8, Btc, Btf3, Bud23, Bzw1, Bzw2, C2, C2cd3, C8g, Ca7, Caap1, Cab39, Cacfd1, Cacna1c, Cacna1g, Cactin, Cacybp,
Cadm1, Calr3, Camsap2, Cand1, Cap1, Capn15, Capn5, Card19, Carinh, Carm1, Casd1, Casp9, Cast, Catsper2, Cav2, Cbfa2t2, Cbfb, Cblb, Cbx2, Cbx5, Cc2d1a, Cc2d1b, Ccdc102a, Ccdc117, Ccdc122,
Ccdc124, Ccdc157, Ccdc163, Ccdc171, Ccdc174, Ccdc18, Ccdc191, Ccdc34, Ccdc50, Ccdc59, Ccdc71, Ccdc73, Ccdc77, Ccdc85b, Ccdc86, Ccdc88c, Ccdc9, Ccdc92, Ccl25, Ccnd3, Ccne2, Ccnk, Ccnl1, Ccnl2, Ccnt1,
Ccnyl1, Ccsap, Cct7, Cd164, Cd320, Cd55, Cd99l2, Cdadc1, Cdan1, Cdc14b, Cdc20, Cdc27, Cdc37l1, Cdc42bpa, Cdc45, Cdca2, Cdca3, Cdca4, Cdiptos, Cdk12, Cdk2ap2, Cdk4, Cdk6, Cdk9, Cdkal1,
Cdkl1, Cdkl3, Cdkn2aip, Cdnf, Cdyl, Cebpg, Cebpzos, Celf2, Celf5, Cenpc1, Cenpn, Cenpp, Cep112, Cep120, Cep126, Cep162, Cep19, Cep290, Cep350, Cep57, Cep63, Cep83, Cep97, Cept1, Cers4,
Cers5, Cfap20dc, Cfap210, Cfap46, Cfap57, Cfap69, Cfap77, Cflar, Cgas, Chadl, Champ1, Chchd2, Chchd2l2, Chd1, Chek1, Chfr, Chic2, Chka, Chmp3, Chmp6, Chn2, Chtop, Ciao1, Cibar1, Cic,
Cilk1, Cinp, Cisd2, Cish, Ciz1, Ckap2l, Clcc1, Clcf1, Clcn2, Clec2l, Clhc1, Clic4, Clock, Cltb, Cltc, Cluh, Cmas, Cmc2, Cmc4, Cmtm6, Cnbp, Cnih4, Cnn3, Cnot12, Cnot2,
Cnot4, Cnot6l, Cnot8, Cntnap1, Coa5, Coasy, Cog2, Cog5, Cog6, Commd1b, Commd2, Commd3, Comtd1, Cope, Cops3, Cops7b, Cops9, Coq3, Coq5, Coro1b, Cox15, Cpeb2, Cpeb3, Cpeb4, Cplane1,
Cpq, Cpsf7, Cpt2, Cr1l, Crat, Crbn, Creb1, Creb3, Crebzf, Creld2, Crlf1, Crls1, Crtc2, Crtc3, Cryz, Cryzl1, Csk, Csnk1a1, Cspp1, Ctbp1, Ctbp2, Ctdnep1, Ctdp1, Ctnnb1, Ctps2,
Ctsd, Ctso, Cuedc2, Cul3, Cul4a, Cul4b, Cul5, Cul9, Cutc, Cux2, Cwc22, Cwc25, Cwc27, Cyb5d1, Cyb5d2, Cyb5r1, Cyb5rl, Cybc1, Cycs, Cyfip1, Cyhr1, Cyp2r1, Cyp39a1, Cyp4f16, Cyp51,
Cyth2, Cyth3, D2hgdh, D430019H16Rik, D630045J12Rik, Dab2ip, Daglb, Dapk3, Dazap1, Dazap2, Dbnl, Dbp, Dbr1, Dcaf11, Dcaf17, Dcaf6, Dcaf8, Dchs1, Dclk2, Dclre1b, Dctn6, Dcun1d3, Dcun1d4, Ddr1, Ddrgk1,
Ddx23, Ddx24, Ddx31, Ddx39b, Ddx49, Ddx50, Ddx54, Ddx6, Ddx60, Dedd, Def8, Degs1, Dek, Dele1, Dennd1b, Denr, Deptor, Derl2, Des, Desi2, Dgcr2, Dgkh, Dguok, Dhcr7, Dhdds,
Dhfr, Dhps, Dhrs11, Dhrs7, Dhx33, Dhx35, Dido1, Dipk2a, Dis3l2, Dlg3, Dlg5, Dlgap4, Dlgap5, Dmxl1, Dnaaf1, Dnajb4, Dnajb5, Dnajb6, Dnajc1, Dnajc11, Dnajc28, Dnajc8, Dnhd1, Dnm2, Dnmt3a,
Dnpep, Dock10, Dock4, Dock7, Dock9, Dok6, Dop1a, Dop1b, Dph3, Dph6, Dpm2, Dpy19l1, Dpy30, Dpysl2, Dram1, Drap1, Drc10, Dst, Dstyk, Dtnb, Dtx3, Dus4l, Dusp10, Dusp13, Dusp22,
Dusp7, Dync2h1, Dync2li1, Dynll1, Dynlrb1, Dyrk2, Dyrk3, Dzank1, E130116L18Rik, E2f3, E2f4, Ebag9, Ebna1bp2, Ecd, Ece2, Ech1, Echdc1, Eci2, Edrf1, Eef1a1, Eef1akmt2, Eef1akmt4, Eef1g, Eeig2, Efcab14,
Efcab9, Efr3a, Ehbp1, Ehmt2, Eif1a, Eif2a, Eif2ak2, Eif3b, Eif3i, Eif3k, Eif4a1, Eif4enif1, Eif4g1, Eif4g2, Eif5, Eif5a, Eif5b, Elac1, Elavl1, Elf4, Elk4, Elmod3, Elob, Elp5, Elp6,
Emc3, Emc6, Emc8, Emc9, Emg1, Eml6, Enc1, Endov, Enkur, Enoph1, Enox2, Enpep, Entr1, Ep400, Epb41l1, Epb41l2, Epc2, Epha2, Eps8, Erap1, Erc1, Ercc1, Ercc4, Erg28, Ergic3,
Erlec1, Erp29, Erp44, Esrra, Esyt2, Etfb, Etfdh, Etv4, Etv6, Evc, Evi5, Evi5l, Exo1, Exoc2, Exoc6b, Exosc1, Extl2, Eya1, Eya4, Ezh2, Fadd, Fam117a, Fam161b, Fam168a, Fam171a1,
Fam171b, Fam184b, Fam193a, Fam20c, Fam221a, Fam222b, Fam227b, Fam234b, Fam3a, Fam53a, Fam53c, Fam78a, Fam98c, Fancb, Fancc, Fancd2, Fance, Fancl, Far1, Farsb, Fastk, Faxc, Fbxl13, Fbxl15, Fbxl21,
Fbxl3, Fbxl8, Fbxo11, Fbxo21, Fbxo30, Fbxo6, Fbxo7, Fbxo9, Fbxw11, Fbxw5, Fbxw9, Fcf1, Fchsd1, Fdps, Fem1b, Fermt2, Fgd4, Fgd6, Fgf13, Fgf9, Fgfr2, Fgfr3, Fgfrl1, Fhip2b, Fip1l1,
Fis1, Fiz1, Fkbp3, Fkbp9, Fktn, Flad1, Fmn1, Fmnl3, Foxd2, Foxf1, Foxj2, Foxn2, Foxp1, Fpgt, Frmd3, Frmd4a, Frmd8, Frs2, Fry, Fstl1, Fto, Ftsj1, Fubp1, Fundc1, Furin,
Fus, Fv1, Fxn, Fxr1, Fyttd1, Fzd8, Gaa, Gabarap, Gabpa, Gak, Gale, Galk2, Galns, Galnt11, Galnt2, Galntl5, Galt, Gamt, Gan, Gapvd1, Gas1, Gatad1, Gatad2a, Gatad2b, Gbe1,
Gcdh, Gde1, Gen1, Get4, Gfpt1, Ggnbp1, Ggnbp2, Gid8, Gins1, Gk, Gla, Glb1l, Glcci1, Gle1, Gli2, Glrb, Glrx2, Glrx5, Gltp, Glyr1, Gm10306, Gm10762, Gm10840, Gm11042, Gm12258,
Gm20422, Gm20518, Gm21992, Gm26596, Gm26938, Gm27021, Gm27029, Gm28047, Gm28539, Gm29394, Gm3625, Gm37240, Gm43738, Gm49486, Gm5447, Gm5464, Gm5468, Gm5617, Gm6034, Gm6658, Gm7008, Gm8113, Gm9903, Gm9955, Gm9958,
Gmeb1, Gna12, Gna13, Gnb1l, Gng5, Gnl1, Gnpnat1, Golga4, Golm2, Gopc, Gorab, Gorasp2, Gosr2, Gpaa1, Gpatch11, Gpatch2, Gpd2, Gpr107, Gpr137, Gpr137c, Gpr155, Gpr85, Gpx4, Grb10, Grcc10,
Grik5, Grk2, Grk4, Grpel1, Gsdmd, Gse1, Gstm5, Gstp1, Gtf2a1, Gtf2e2, Gtf2h1, Gtf2ird1, Gtf2ird2, Gtf3c3, Gtpbp10, Gtpbp6, Gtpbp8, Gucd1, Gucy1a2, Gxylt1, Gys1, H2-K1, H2-T22, H2ac11, H2ac13,
H2ac18, H2ac22, H2ac23, H2ac4, H2ac6, H2ac7, H2ac8, H2az1, H2bc12, H2bc22, H2bc4, H2bc9, H3-3a, H3c2, H60b, Hace1, Hadha, Haghl, Harbi1, Hbs1l, Hccs, Hdac1, Hdac4, Hddc2, Hddc3,
Hdgf, Hdhd2, Hdx, Hemk1, Hemk2, Herpud1, Hes1, Hexd, Hexim1, Higd2a, Hikeshi, Hirip3, Hist1h2ap, Hmgcll1, Hmox1, Hnrnpa0, Hnrnpa1, Hnrnpc, Hnrnpdl, Hnrnpf, Hnrnph1, Hnrnpk, Hnrnpl, Hoxc6, Hoxc9,
Hpf1, Hps1, Hps5, Hs2st1, Hs3st5, Hsbp1, Hsd17b4, Hsf1, Hsp90aa1, Hsp90ab1, Hspa2, Hspa4l, Hspa5, Hspa9, Hspd1, Hspe1, Htatsf1, Huwe1, Hycc1, Hycc2, Hyi, Hypk, Iba57, Ibtk, Ica1l,
Idh3g, Idua, Iffo1, Ifnar1, Ifngr1, Ift22, Ift46, Ift70b, Ift81, Igfbp4, Igtp, Ikbkg, Ikzf5, Il10rb, Immt, Impa1, Impact, Ing1, Ing2, Ing3, Inhca, Inka2, Ino80, Ino80b, Ino80c,
Ino80e, Inpp4a, Inpp5b, Inpp5f, Insyn1, Ints14, Ints2, Ints3, Ints5, Ints7, Ip6k1, Ipo5, Ipo7, Iqce, Iqch, Iqck, Irak1, Irak3, Irf2, Irf3, Irf9, Irgm2, Irs1, Irx2, Ism1,
Itgb1, Itm2c, Itpa, Itpr3, Itsn1, Ivd, Jak2, Jarid2, Jdp2, Jmjd1c, Jmjd8, Josd2, Kalrn, Kansl1, Kansl1l, Kansl3, Kat2a, Kat5, Katnal1, Katnal2, Katnbl1, Katnip, Kbtbd4, Kbtbd6, Kcnq4,
Kcnt2, Kctd10, Kctd13, Kctd18, Kctd20, Kctd7, Kctd9, Kdg4, Kdm1a, Kdm4b, Kdm4d, Kdm5a, Kdm6a, Kdm6b, Kdm7a, Kdm8, Keap1, Khsrp, Kiaa0895, Kif2a, Kif3a, Kif5b, Kifc2, Kin, Kiss1r,
Klc2, Klf11, Klf3, Klf4, Klf7, Klf9, Klhdc8b, Klhl12, Klhl15, Klhl17, Klhl22, Klhl28, Klhl7, Klhl9, Kmt2d, Kmt2e, Kmt5a, Knop1, Kpna2, Kptn, Kras, Krcc1, Lacc1, Lama1, Lamb2,
Lamb3, Lamp2, Lancl1, Lancl2, Laptm4a, Large2, Larp4b, Lasp1, Lbhd1, Lcor, Lcorl, Ldaf1, Ldah, Ldb1, Leng8, Lgalsl, Lhfpl2, Lima1, Limd2, Lin52, Lin7b, Lin9, Lins1, Lmbrd2, Lmf1,
Lnpk, Lonrf3, Lpcat1, Lpcat3, Lpgat1, Lrba, Lrfn2, Lrif1, Lrig2, Lrrc1, Lrrc23, Lrrc40, Lrrc41, Lrrc49, Lrrc4c, Lrrc59, Lrrc8d, Lrriq3, Lrsam1, Lsm14a, Lsm14b, Lsm2, Lsm4, Lss, Ltv1,
Luc7l, Luc7l3, Ly6e, Ly96, Lyar, Lyrm1, Lysmd1, Lysmd2, Maco1, Mad2l1, Mad2l2, Maea, Maf1, Magi1, Magi2, Magoh, Mamdc4, Manf, Maoa, Map1lc3a, Map2, Map2k2, Map3k10, Map3k3, Map4k1,
Map4k4, Mapk1ip1l, Mapk8ip3, Mapkap1, Marchf2, Marchf8, Marf1, Mark1, Mast2, Mast4, Mat2b, Matr3, Mb21d2, Mbd5, Mbd6, Mboat2, Mcee, Mcm3ap, Mcrs1, Mdh1, Mdh2, Mdm2, Me1, Meaf6, Med13,
Med13l, Med16, Med19, Med26, Med29, Med8, Mef2d, Meis3, Memo1, Mesd, Mettl15, Mettl25, Mettl25b, Mettl26, Mettl28, Mettl6, Mettl8, Mex3a, Mex3c, Mff, Mfsd11, Mga, Mgarp, Mgat4b, Mgat5,
Mgme1, Mgst2, Mif4gd, Mis12, Mknk1, Mknk2, Mkrn1, Mks1, Mllt3, Mmadhc, Mms19, Mob3c, Mocs1, Mocs2, Mon1a, Morc2a, Morc4, Morf4l1, Morf4l2, Morn5, Mosmo, Mov10, Mpc2, Mphosph10, Mphosph9,
Mpi, Mpv17l, Mpz, Mrgbp, Mrpl12, Mrpl15, Mrpl18, Mrpl19, Mrpl2, Mrpl32, Mrpl36, Mrpl37, Mrpl48, Mrpl49, Mrpl52, Mrpl58, Mrps17, Mrps2, Msantd2, Msantd3, Msh3, Msh5, Msi1, Msi2, Msl2,
Msrb2, Mta1, Mta2, Mtch2, Mtcp1, Mtdh, Mterf3, Mtfr1l, Mtfr2, Mtg2, Mthfd2, Mthfsd, Mtif2, Mtif3, Mtmr1, Mtmr2, Mtmr4, Mtnap1, Mtpn, Mttp, Mus81, Musk, Mvb12b, Mxd4, Myadm,
Mycn, Myd88, Myl12a, Myl4, Myl6, Myo9b, N4bp2, Naa15, Naa30, Naa38, Naa50, Nab1, Nabp2, Nadk, Nadk2, Naf1, Nans, Napb, Narf, Nat8f1, Nbea, Nbeal1, Nbl1, Nbr1, Ncapg2,
Nckap5l, Nckipsd, Ncoa1, Ncoa4, Ncstn, Ndufa3, Ndufaf1, Ndufaf8, Ndufb11, Ndufb3, Ndufc1, Ndufs2, Ndufs8, Ndufv2, Nectin1, Nedd4, Negr1, Neil3, Nek1, Nek2, Nek7, Nelfb, Nemp2, Nf2, Nfe2l1,
Nfe2l2, Nfil3, Nfkb1, Nfu1, Nfxl1, Ngly1, Nhlrc3, Nhs, Nhsl1, Nicn1, Nif3l1, Nipa2, Nit1, Nkiras1, Nkrf, Nmd3, Nme7, Nmnat2, Nnt, Noc2l, Nono, Nop16, Nop56, Nos1ap, Noxo1,
Nphp1, Npm1, Npy2r, Nr1h2, Nr2c2, Nr2f6, Nras, Nrbp1, Nrde2, Nrf1, Nrm, Nsd3, Nsmaf, Nsrp1, Nsun2, Nsun7, Nt5dc1, Nt5e, Nt5m, Nucleolin, Nudcd1, Nudcd2, Nudt18, Nudt21, Nudt6,
Numbl, Nup214, Nup42, Nusap1, Oat, Oaz1, Ocel1, Odf2l, Ogfod1, Ogg1, Ola1, Opa3, Orai3, Orc1, Orc2, Orc3, Orc4, Orc6, Ormdl2, Osbpl9, Oser1, Otub1, Otud6b, Otx1, Ovca2,
Oxa1l, Oxnad1, Oxsm, P2rx3, Pa2g4, Pabpc1, Pabpc4, Pacrg, Pacrgl, Paf1, Pafah1b1, Pag1, Paip2, Palm, Pals1, Pan2, Pan3, Pank1, Pank2, Papss1, Pard3b, Parg, Parl, Parp11, Parp12,
Parp2, Parp3, Parp6, Parvb, Pask, Patz1, Paxip1, Pbk, Pcdh1, Pced1a, Pcgf5, Pcif1, Pcm1, Pcna, Pcyt1a, Pdap1, Pdcd11, Pdcd2l, Pdcd4, Pde4b, Pde4d, Pde6d, Pde7a, Pde7b, Pde8a,
Pdgfa, Pdgfc, Pdia3, Pdik1l, Pdk1, Pds5a, Pdss1, Pdss2, Pecr, Peg10, Peg3, Peli1, Pemt, Pex12, Pex16, Pex5, Pex7, Pfdn4, Pfdn5, Pfkfb1, Pfkfb4, Pgap2, Pgbd5, Pgf, Pgghg,
Pgls, Pgrmc2, Phactr2, Phb1, Phb2, Phf1, Phf12, Phf13, Phf2, Phf21a, Phf23, Phf7, Phka2, Phkb, Phlda1, Phlda3, Phospho2, Phpt1, Phyh, Pias2, Pibf1, Pick1, Pid1, Piga, Pigh,
Pigq, Pigyl, Pih1d2, Pik3ca, Pik3cb, Pik3r1, Pik3r3, Pimreg, Pink1, Pinx1, Pir, Pisd, Pithd1, Pjvk, Pkig, Pkmyt1, Pknox1, Pla2g12a, Plagl2, Plcb4, Plcg1, Plcl2, Plcxd2, Pld3, Plekhg2,
Plekhh3, Plekhj1, Plekho1, Plk3, Plpp5, Pls3, Pmf1, Pnkd, Pnpla8, Pnrc1, Pnrc2, Podxl2, Pofut1, Poglut2, Pold2, Poldip2, Polh, Polr1a, Polr2m, Polr3gl, Pomt1, Pomt2, Ppa2, Ppfia1, Ppfia3,
Pphln1, Ppia, Ppid, Ppig, Ppil1, Ppil3, Ppil6, Ppm1a, Ppm1d, Ppm1g, Ppm1l, Ppm1m, Ppox, Ppp1cb, Ppp1r11, Ppp1r13l, Ppp1r14b, Ppp1r18, Ppp1r21, Ppp1r3f, Ppp2cb, Ppp2r3a, Ppp2r5a, Ppp2r5e, Ppp3cc,
Ppp4r1, Ppp4r3b, Ppp5c, Pprc1, Pqbp1, Pradc1, Preb, Prelid1, Prima1, Prkce, Prkn, Prkrip1, Prmt3, Proser1, Proser2, Prox1, Prpf39, Prr13, Prr14, Prr3, Prrc2a, Prrc2c, Prrt4, Prrx2, Prss36,
Psma3, Psma4, Psmb4, Psmb6, Psmc2, Psmd10, Psmd12, Psme3, Psph, Ptbp3, Ptdss1, Ptges2, Ptges3l, Ptgr3, Ptpa, Ptpn2, Pttg1ip, Pum2, Pum3, Pura, Pus7l, Pwwp3b, Pxmp2, Pxn, Pycr1,
Pygb, Pym1, Qki, Qpctl, Qtman, Qtrt2, R3hdm4, Rab11a, Rab11b, Rab11fip2, Rab13, Rab1b, Rab23, Rab34, Rab40c, Rab6a, Rab7, Rabep2, Rabggtb, Rad51c, Rad54b, Rad54l, Rad9b, Rae1, Ralgps1,
Ramacl, Ran, Ranbp17, Rapgef1, Rapgef2, Rars1, Rars2, Rasa2, Rasgef1b, Rassf1, Rassf2, Rassf8, Raver1, Rbak, Rbbp4, Rbbp5, Rbis, Rbm12b1, Rbm12b2, Rbm14, Rbm22, Rbm25, Rbm27, Rbm39, Rbpms,
Rbsn, Rbx1, Rcbtb1, Rcc1, Rce1, Rcor3, Rdh10, Rdh13, Rdh5, Reck, Reep3, Relb, Relt, Renbp, Resf1, Rev3l, Rex1bd, Rexo1, Rfc4, Rfng, Rft1, Rfx1, Rfx7, Rgl1, Rgs3,
Rgs9bp, Rhbdd2, Rhbdd3, Rhoa, Rhobtb1, Rhoc, Rhog, Rhot2, Ribc1, Rims1, Rin3, Riok2, Ripk1, Rita1, Rmi1, Rmnd5a, Rmnd5b, Rnaseh2c, Rnf10, Rnf103, Rnf111, Rnf123, Rnf138, Rnf14, Rnf141,
Rnf145, Rnf217, Rnf220, Rnf4, Rnf7, Rnft2, Rnmt, Rnps1, Ro60, Rom1, Rora, Rpgrip1l, Rpia, Rpl10, Rpl11, Rpl12, Rpl15, Rpl18, Rpl19, Rpl21, Rpl22, Rpl22l1, Rpl3, Rpl30, Rpl31,
Rpl36a, Rpl4, Rpl5, Rpl7, Rpl7l1, Rplp0, Rps15a, Rps18, Rps20, Rps27a, Rps5, Rps6kb2, Rps8, Rptor, Rragd, Rreb1, Rrm2, Rrm2b, Rrn3, Rrp15, Rrp7a, Rrp9, Rsrc1, Rsrc2, Rtca,
Rtf2, Rtkn, Rtraf, Rubcn, Rufy1, Rundc1, Runx1t1, Ruvbl1, Rwdd2a, Rwdd4a, Rxra, Rxylt1, Rybp, S100a4, Sack1d, Samd1, Samd12, Samd4, Samd8, Sanbr, Sap30, Sapcd2, Sart3, Sat2, Satb1,
Sav1, Saxo2, Sbds, Scaf1, Scaf11, Scamp2, Scmh1, Scml2, Scnm1, Sco2, Scrn2, Sdad1, Sdhaf2, Sec13, Sec24a, Sec31a, Sec61a2, Sec61b, Sec63, Sel1l, Selenof, Selenoh, Selenoi, Senp1, Senp3,
Senp6, Sephs1, Sephs2, Septin2, Serf1, Serinc4, Serpinb6a, Setbp1, Setmar, Setx, Sf1, Sf3a1, Sf3a2, Sf3b1, Sfpq, Sfr1, Sfswap, Sfxn5, Sgms1, Sh2b3, Sh3bgrl2, Sh3gl3, Sh3yl1, Sharpin, Shc4,
Shfl, Shld2, Shox2, Shprh, Shroom3, Sidt2, Sigmar1, Sik3, Sike1, Sir2l1, Sirpa, Ska2, Ska3, Skp1, Skp2, Slc10a3, Slc15a4, Slc18a1, Slc18b1, Slc1a1, Slc22a15, Slc22a4, Slc22a5, Slc25a10, Slc25a27,
Slc25a29, Slc25a35, Slc25a38, Slc25a39, Slc25a43, Slc25a51, Slc25a53, Slc26a2, Slc29a3, Slc2a1, Slc30a1, Slc30a9, Slc33a1, Slc35a1, Slc35b1, Slc35c1, Slc35d1, Slc35e2, Slc35e3, Slc35h1, Slc36a1, Slc38a9, Slc39a13, Slc39a3, Slc39a6,
Slc41a2, Slc44a1, Slc49a4, Slc6a8, Slc72a1, Slc75a1, Slc9a1, Slc9a7, Slc9a8, Slk, Slx1b, Smad2, Smad5, Smarcal1, Smarcb1, Smc2, Smc3, Smchd1, Smdt1, Smg1, Smg7, Smim13, Smim7, Smn1, Smndc1,
Smox, Smpd2, Smpd5, Smu1, Smyd2, Snapc2, Snf8, Snrk, Snrnp200, Snrnp35, Snrpa1, Snrpb2, Snrpd1, Snrpd2, Snrpd3, Snrpe, Snx1, Snx15, Snx24, Snx3, Snx5, Snx7, Soat1, Sos2, Sp2,
Sp3, Sp4, Spa17, Spaca6, Spag4, Spag7, Spart, Spata17, Spata33, Spata6l, Spata7, Spdye4b, Speg, Spg11, Sphk2, Spink10, Spmip7, Spns1, Spopl, Spout1, Sppl2a, Spr, Spred3, Spring1, Spsb3,
Sqstm1, Srbd1, Src, Srcap, Srd5a1, Srd5a3, Srebf1, Srgap1, Srp19, Srpk1, Srrd, Srsf11, Srsf2, Srsf4, Ss18l1, Ssc4d, Ssmem1, Sspn, Ssrp1, St13, St3gal4, St8sia5, Stag2, Stambpl1, Stau1,
Stil, Stim1, Stimate, Stip1, Stk10, Stk11, Stk11ip, Stk16, Stk24, Stk25, Stkld1, Stox1, Stpg2, Strn4, Stub1, Stx16, Stx1a, Sucla2, Sugp1, Sumf1, Sumo1, Sumo2, Sun2, Supt3, Supt4a,
Supv3l1, Surf4, Svil, Swt1, Syncrip, Syngr4, Synj2, Synj2bp, Sypl1, Syt14, Szrd1, Tab2, Tada1, Tada2a, Taf10, Taf11, Taf1b, Taf5l, Tafa5, Tanc2, Taok1, Tap2, Tapt1, Tarbp2, Tardbp,
Tars2, Tasor, Tax1bp1, Tax1bp3, Tbc1d1, Tbc1d20, Tbc1d32, Tbc1d4, Tbc1d9b, Tbk1, Tbpl1, Tcea1, Tcea2, Tceanc2, Tcf12, Tcf4, Tcf7, Tcirg1, Tcof1, Tcta, Tcte2, Tdg, Tdrd3, Tdrd7, Tead3,
Tedc1, Tent4a, Tent5c, Tent5d, Tep1, Tepsin, Tet3, Tex14, Tfb1m, Tfdp1, Tfe3, Tfip11, Tgfb3, Tgif2, Tgs1, Thap12, Thoc3, Thrap3, Thrb, Tia1, Tial1, Tigd3, Tigd5, Timm10b, Timm17b,
Timm44, Tjp1, Tlcd1, Tlcd3a, Tle4, Tlk1, Tln1, Tlr3, Tm2d1, Tm2d2, Tm7sf3, Tm9sf1, Tmbim4, Tmed1, Tmed2, Tmed5, Tmed7, Tmeff2, Tmem108, Tmem109, Tmem116, Tmem120b, Tmem132a, Tmem135, Tmem143,
Tmem14a, Tmem168, Tmem169, Tmem170, Tmem170b, Tmem175, Tmem191, Tmem217, Tmem230, Tmem234, Tmem237, Tmem25, Tmem263, Tmem33, Tmem39b, Tmem43, Tmem59, Tmem63b, Tmem64, Tmem68, Tmem79, Tmem94, Tmtc3, Tmtc4, Tmub1,
Tmub2, Tnfsf12, Tnfsfm13, Tnip1, Tnip2, Tnpo1, Tnpo2, Tnrc18, Tnrc6a, Tob1, Togaram1, Tomm22, Tomm40, Tomm70a, Tomt, Top3a, Top3b, Top6bl, Topbp1, Tor1b, Tpra1, Tprg1l, Tpt1, Trabd2b, Traf3,
Traf7, Trap1, Trappc11, Trappc14, Trappc2b, Trappc4, Trdmt1, Triap1, Trib3, Trim2, Trim24, Trim27, Trim3, Trim41, Trim44, Trim46, Trim7, Trim8, Trip11, Trip12, Trmo, Trmt1, Trmt10a, Trmt10c, Trmt5,
Trnau1ap, Troap, Trp53bp1, Trp53inp1, Trp53inp2, Trp53rkb, Trpc4ap, Trpm4, Trrap, Trub1, Tsc22d2, Tsen2, Tsen34, Tsen54, Tsn, Tspan13, Tspan6, Tspan9, Ttc21a, Ttc33, Ttc8, Ttll13, Ttll5, Ttll9, Ttpal,
Tubb4b, Tubgcp3, Tubgcp4, Tvp23b, Txndc16, Txndc9, Txnl4b, Tyw1, Tyw3, U2af1, U2surp, Uap1, Uap1l1, Uba1, Ubac1, Ubald1, Ubap2, Ubap2l, Ube2a, Ube2d3, Ube2f, Ube2i, Ube2q1, Ube2r2, Ube2s,
Ube3a, Ube3b, Ubl4a, Ubl7, Ubtd1, Ubxn2a, Ubxn8, Uck1, Uckl1, Ufd1, Uggt1, Uhrf2, Ulk2, Unc119, Unc119b, Unc45a, Unc50, Unc5c, Upf3a, Upp2, Uqcc2, Uqcrc2, Uqcrh, Urb2, Urod,
Usb1, Use1, Usf2, Usp10, Usp14, Usp19, Usp20, Usp25, Usp27x, Usp3, Usp32, Usp34, Usp36, Usp37, Usp38, Usp4, Usp40, Usp5, Usp53, Uspl1, Utp20, Utp23, Utp3, Uvssa, Uxs1,
Vamp4, Vars2, Vbp1, Vcf1, Vdac2, Vhl, Vldlr, Vma12, Vmac, Vpreb1a, Vps16, Vps53, Vps54, Vps8, Vrk2, Vwa3b, Vwa8, Wapl, Washc3, Wbp11, Wdfy1, Wdpcp, Wdr11, Wdr26, Wdr41,
Wdr45, Wdr73, Wdr81, Wdr89, Wdr91, Wfdc3, Wipf2, Wipi2, Wiz, Wtap, Wtip, Wwc2, Wwtr1, Xiap, Xkr6, Xpnpep3, Xpo1, Xpo4, Xpo6, Xrn1, Xtbd1, Yars1, Ybey, Ybx1, Yipf1,
Yipf6, Ylpm1, Ythdc1, Ythdf2, Ywhab, Ywhae, Ywhaq, Ywhaz, Yy1, Zbed6, Zbtb1, Zbtb14, Zbtb18, Zbtb21, Zbtb22, Zbtb24, Zbtb25, Zbtb35, Zbtb45, Zbtb49, Zbtb5, Zbtb8os, Zc3h11a, Zc3h12c, Zc3h18,
Zc3h4, Zcchc14, Zcchc7, Zcrb1, Zdhhc21, Zdhhc23, Zdhhc24, Zdhhc4, Zdhhc5, Zdhhc8, Zeb2, Zfand5, Zfhx4, Zfp112, Zfp119a, Zfp12, Zfp142, Zfp143, Zfp182, Zfp26, Zfp276, Zfp280c, Zfp286, Zfp322a, Zfp354c,
Zfp365, Zfp369, Zfp382, Zfp385b, Zfp386, Zfp422, Zfp423, Zfp429, Zfp446, Zfp472, Zfp512, Zfp516, Zfp524, Zfp536, Zfp551, Zfp560, Zfp563, Zfp568, Zfp592, Zfp593, Zfp599, Zfp618, Zfp619, Zfp62, Zfp629,
Zfp637, Zfp639, Zfp646, Zfp664, Zfp668, Zfp672, Zfp687, Zfp688, Zfp697, Zfp706, Zfp708, Zfp715, Zfp729b, Zfp738, Zfp763, Zfp768, Zfp773, Zfp777, Zfp784, Zfp788, Zfp82, Zfp866, Zfp871, Zfp932, Zfp935,
Zfp940, Zfp959, Zfp960, Zfp963, Zfp994, Zfx, Zfyve27, Zhx1, Zic4, Zkscan8, Zmat1, Zmym4, Zmym5, Zmynd11, Znfx1, Znhit1, Znrd2, Znrf1, Zpbp2, Zranb3, Zscan12, Zscan2, Zscan29, Zswim3, Zup1,
Zwint, Zzef1

Transcription factor: Spin1 (spindlin 1)
